# hsa-miR-4474-3p

Organism: Homo sapiens
Source: Harmonizome dataset TargetScan Predicted Nonconserved microRNA Targets
Set type: microRNA
Association: target gene-microRNA associations predicted using nonconserved miRNA seed sequences
Measurement: association by computational motif search

Genes (396):
C16orf95, COL3A1, GNAI1, RIMOC1, ECHDC3, VAMP4, CTSB, DCTN6, NAB1, TEX56P, PPIE, CDC7, DENND1C, TDP1, PRDM9, VPS29, FNDC3A, FBXL17, CYP51A1, ABCG2, RNF144B, ZNF569, TLR5, ALOX15, RABL6,
RAB33B, ZDHHC8, SRP19, CFLAR, TBC1D9, RASSF8, EPHA3, TM4SF1, MTPAP, PASD1, AGA, IDO1, ADPRH, MCEMP1, NPR2, KIFAP3, RUMY1, RBM28, LRAT, MYOC, FOXO1, STAC, SLN, CDIN1, CIAO1,
TBX4, NAIP, MRPL57, IL1RAP, ZNF385B, IL5RA, PTTG1IP, MR1, MOSMO, MAP2, ZNF473, RUMY2, EIF3I, PXK, CLRN1, DAO, DCLK3, ALDH1L2, E2F6, H2BW1, CD300LD-AS1, GJD3, EEF1AKMT3, TSBP1, MAP10,
ZNF33B, WSB1, ABCC12, GDI2, ZNF664, TYW5, LCE1A, PRDM7, ADARB2, BEND2, PPP4R3B, SEC23IP, DCDC2, TREML4, CD86, LARGE1, CASP10, SERP1, NYX, HS6ST2, GAB4, PTGS2, TMEM47, SORD, SYNPO2,
MBNL1, UTP14A, GINS3, ZNF665, NLK, ZNF644, AHRR, SH3YL1, ZNF331, FHIP2A, KANK4, AFDN, DRC10, SIRPB1, HHLA1, DDX42, EYS, GUF1, SIX4, MICU1, DKK2, GMEB2, C17orf78, RNF2, ADAT2,
PRSS35, RPL32, SNAP23, TNFSF10, SYS1, GJA5, MGST3, MAOB, CYSLTR2, KLHL1, CHMP6, TWSG1, NIPAL4, SLC35C1, LRRC4, FOXE1, STAT1, SRD5A2, CAAP1, MBD5, ANO5, SHFL, POU1F1, MMS22L, SHROOM4,
ZNF621, NPHP3, ADARB1, RASGRP1, RNF186, FCRL4, SOBP, POLR2J3, IPO5, RSPO2, ALDH1B1, CTR9, ABHD4, C19orf18, SERPIND1, TRIM21, OPTN, CRIM1, TRIM33, SRRM2, DLX1, RDH11, COL5A2, RTKN2, METAP2,
CDK10, HEMK2, C9orf152, PLIN5, NUDT15, MCMBP, POFUT3, HDGF, HYDIN, ANO9, TAPBP, MLEC, ZNF480, DESI1, HOGA1, MCM8, VSIG10L, RLIM, WDR44, HSPG2, GLI3, SLC22A12, DSG1, TBL2, CXCL12,
TMSB10, PDE1A, SMPD3, ZSCAN21, CHCHD7, PARP8, ATP6V0D2, DAB2IP, PCTP, DNAJC27, CD27, ANKRD18A, CD24, GPR137C, SLC35F1, WASL, EML1, CHRM1, COL24A1, FAM86B1, PRUNE2, LYST, LAX1, DARS1, MFSD12,
TPGS2, UTP14C, TVP23A, OR13A1, RIC8A, ZFR2, LINC01587, SLC25A29, IQCB1, ZNF382, SLC33A2, HPSE2, TUBGCP4, MIMS2, ONECUT2, LIX1, KRTAP1-1, SYT1, KIAA0040, PHTF2, LILRB5, ABCA12, RNF135, FBXO9, EGFR,
SLC9A8, ZNF134, RACGAP1, LANCL3, TCN2, THY1, CHRNA6, DUSP18, DMTF1, SYCP2, TCP11L1, BTD, DLC1, ADGRG6, GATA5, MALL, ZNF90, AGTR1, SEMA3D, JAM3, BRD4, NAA25, DHX9, SERTM1, WFIKKN2,
CDR2, C19orf12, TNFRSF10D, CPTP, ANGPTL6, CHM, ATXN7L1, PAX3, ACOT13, PCSK2, STRIP2, MAML1, FAHD1, PPP1R14C, SIAE, SREK1, SMARCC2, DDX19A, ADRA1A, HNRNPUL1, LTBP2, ST8SIA3, AMER3, PPP2R1B, RAMP1,
TMEM138, KLK2, ARID2, GOLGA1, PRKACB, BZW1, RORA, MRPL4, LOC253044, KPNA6, SEC14L3, ZNF285, ABCC6, TBC1D23, SLC22A7, RB1, MAL2, WDR89, ZNF19, MYO1D, CEP164, MAPK9, OSTM1, SULT1A4, SULT1A3,
CDC40, KCNIP4, TMEM52B, DGKG, HMBOX1, TRAF3, SNX20, ZNF488, CASR, CPS1, TBC1D9B, ACSBG2, RPS6KA6, PARP9, UGT2A3, GYS2, ZNF705D, ARHGAP42, CSRNP3, TLK1, BTBD1, TEX22, ASB3, RGS12, GPR75-ASB3,
CSPP1, FOXL1, TMEM51, TMEM254, CIMAP2, BANK1, RFPL4B, PDE1C, ESR1, NR3C2, SMCO1, SEPTIN10, SMIM13, DENND1B, PLIN1, MDC1, DOCK5, GOT2, VANGL2, GSTM4, DPYD, GLDN, PDS5A, MARCHF1, EPHA5,
APRG1, GRN, THSD4, NBPF4, SLC49A4, EIF2B3, COL5A1, UBTD1, BRAP, DMXL1, TGFA, SERINC3, RRM2, MAP6, PTDSS1, GGPS1, KANSL1L, TNS3, WDR7, PPM1L, DPF2

Link: http://www.targetscan.org/cgi-bin/targetscan/vert_70/targetscan.cgi?mirg=hsa-miR-4474-3p
